Gene list: HEXIM2
Organism: Homo sapiens
Source: Harmonizome dataset InterPro Predicted Protein Domain Annotations
Set type: protein domain
Association: protein-protein domain associations by sequence similarity to domain signatures
Measurement: association by computational motif search
hexamethylene bis-acetamide inducible 2. This gene encodes a member of the HEXIM family of proteins. This protein is a component of the 7SK small nuclear ribonucleoprotein. This protein has been found to negatively regulate the kinase activity of the cyclin-dependent kinase P-TEFb, which phosphorylates multiple target proteins to promote transcriptional elongation. This gene is located approximately 7 kb downstream from related family member HEXIM1 on chromosome 17. Alternative splicing results in multiple transcript variants. [provided by RefSeq, Jan 2015] (NCBI Entrez Gene Database, 124790)
Link: https://www.ebi.ac.uk/interpro/entry/IPR024876

Genes (1):
- HEXIM2 (HEXIM P-TEFb complex subunit 2)
